# cytokinin riboside 5'-monophosphate phosphoribohydrolase activity

Organism: Aspergillus nidulans FGSC A4
Source: Gene Ontology annotations
Aspect: molecular function
Evidence codes: IBA biological aspect of ancestor

Catalysis of the reaction: N(6)-(dimethylallyl)adenosine 5'-phosphate + H2O = N(6)-dimethylallyladenine + D-ribose 5-phosphate.

Genes annotated directly (2):
- ANIA_06548 (LOG family protein): enables, IBA
- ANIA_07925 (LOG family protein): enables, IBA

Identifier: GO:0102682
Synonyms: N6-(Delta2-isopentenyl)-adenosine 5'-monophosphate phosphoribohydrolase activity
Parent terms: is a hydrolase activity, hydrolyzing N-glycosyl compounds
